microRNA set: NONMMUG029910
Species: Mus musculus
Database: miEAA, NPInter mature

microRNAs (3):
- mmu-miR-882
- mmu-miR-217-5p
- mmu-miR-185-5p
